Gene set: PMC8481886-Table 1.xlsx-A subsets-iMSC Fetal MSC Bone Marrow MSC Adipose Tissue MSC MSC
Species: Homo sapiens
Database: Enrichr library Rummagene transcription factors
Study: PMC8481886
Set type: gene sets mined from supplementary tables of open-access papers
Resource: https://rummagene.com/

Genes (11):
ARHGAP28 BAALC CHST15 CORO2B EBF1 IL20RB LAMA4 NLGN1 PAMR1 PTGS1 STAT5B
